Arginine and proline metabolism
Drosophila melanogaster, FlyEnrichr library KEGG 2019

Set type: genes taking part in a curated pathway

Genes (53):
- Sms (Spermine synthase)
- PH4alphaEFB (prolyl-4-hydroxylase-alpha EFB)
- CG4174 (uncharacterized protein)
- CG31021 (uncharacterized protein)
- Daao2 (D-amino acid oxidase 2)
- Nos (Nitric oxide synthase)
- Odc2 (Ornithine decarboxylase 2)
- CG15539 (uncharacterized protein)
- Odc1 (Ornithine decarboxylase 1)
- CG32201 (uncharacterized protein)
- shps (sheepish)
- CG18749 (uncharacterized protein)
- PH4alphaSG2 (prolyl-4-hydroxylase-alpha SG2)
- loopin-1 (loopin-1)
- CG4546 (uncharacterized protein)
- Got2 (Glutamate oxaloacetate transaminase 2)
- P5cr (Pyrroline 5-carboyxlate reductase)
- PH4alphaMP (prolyl-4-hydroxylase-alpha MP)
- CG18231 (uncharacterized protein)
- CG9698 (uncharacterized protein)
- CG31075 (uncharacterized protein)
- CG31016 (uncharacterized protein)
- P5cr-2 (Pyrroline-5-carboxylate reductase-like 2)
- Argk2 (Arginine kinase 2)
- slgA (sluggish A)
- PH4alphaNE2 (prolyl-4-hydroxylase-alpha NE2)
- Got1 (Glutamate oxaloacetate transaminase 1)
- Aldh7A1 (Aldehyde dehydrogenase 7 family member A1)
- Argk1 (Arginine kinase 1)
- Aldh (Aldehyde dehydrogenase)
- S-Lap8 (Sperm-Leucylaminopeptidase 8)
- SamDC (S-adenosylmethionine decarboxylase)
- CG32199 (uncharacterized protein)
- Oat (Ornithine aminotransferase precursor)
- P5CS (Delta[1]-pyrroline-5-carboxylate synthase)
- P5CDh1 (delta-1-Pyrroline-5-carboxylate dehydrogenase 1)
- S-Lap2 (Sperm-Leucylaminopeptidase 2)
- S-Lap1 (Sperm-Leucylaminopeptidase 1)
- arg (arginase)
- PH4alphaSG1 (prolyl-4-hydroxylase-alpha SG1)
- PH4alphaPV (prolyl-4-hydroxylase-alpha PV)
- SpdS (Spermidine Synthase)
- S-Lap4 (Sperm-Leucylaminopeptidase 4)
- CG6661 (uncharacterized protein)
- CG31524 (uncharacterized protein)
- PH4alphaNE1 (prolyl-4-hydroxylase-alpha NE1)
- S-Lap5 (Sperm-Leucylaminopeptidase 5)
- PH4alphaNE3 (prolyl-4-hydroxylase-alpha NE3)
- CG31013 (uncharacterized protein)
- Cndp2 (Cytosolic non-specific dipeptidase 2)
- CG34345 (uncharacterized protein)
- CG11828 (uncharacterized protein)
- CG15864 (uncharacterized protein)
